# 3-M syndrome

Organism: Homo sapiens
Source: Alliance of Genome Resources disease annotations
Evidence codes: IAGP association of genotype and phenotype

A syndrome characterized by dwarfism, facial dysmorphia and skeletal abnormalities.

Associated genes (3):
- CCDC8 (coiled-coil domain containing 8 subunit of 3M complex): implicated, IAGP
- CUL7 (cullin 7): implicated, IAGP
- OBSL1 (obscurin like cytoskeletal adaptor 1): implicated, IAGP

Identifier: DOID:0060241
Synonyms: 3M syndrome; dolichospondylic dysplasia; Gloomy Face Syndrome; Le Merrer syndrome; Miller-McKusick-Malvaux syndrome; Miller-McKusick-Malvaux-Syndrome (3M Syndrome)
Parent terms: is a autosomal recessive disease; is a syndrome; is a Muscle Hypotonia; is a Dwarfism
